# FRMPD3

Organism: Homo sapiens
Source: Harmonizome dataset Pathway Commons Protein-Protein Interactions
Set type: interacting protein
Association: protein-protein associations from low-throughput or high-throughput protein-protein interaction data
Measurement: association by data aggregation

FERM and PDZ domain containing 3.  (NCBI Entrez Gene Database, 84443)

Genes (467):
ABR, ACAP2, ACOT11, ACTN4, ADAM10, ADRM1, AGK, AHNAK, AIDA, AKT1S1, ANKRD11, ANXA1, ANXA11, ANXA2, ANXA3, ANXA4, ANXA5, ANXA6, ANXA7, ANXA9, AP1G1, AP1M2, AP2A1, AP2B1, AP3D1,
ARAP1, ARCN1, ARF1, ARF4, ARHGAP35, ARHGAP8, ARHGEF10L, ARL1, ARL2, ARL6IP1, ARL8A, ASAH1, ASPSCR1, ATG5, ATG7, ATM, ATP6V0C, ATP6V0D1, ATP6V1A, ATP6V1B2, ATP6V1C1, ATP6V1C2, ATP6V1D, ATP6V1E1, ATP6V1G1,
ATP6V1H, BAZ1A, BAZ1B, BCAP29, BCAP31, BCCIP, BET1, BIN1, BLOC1S5, BLOC1S6, CAB39, CACYBP, CADPS2, CALR, CANX, CASK, CCDC50, CCND1, CDC42, CDC42BPB, CDC5L, CDIPT, CDK1, CDK4, CDK5,
CENPV, CFL1, CHD3, CHD4, CHMP1A, CHMP1B, CHMP2A, CHMP5, CHP1, CISD2, CKAP5, CLTA, CLTC, CNN2, CNPY3, COG3, COG4, COMMD3, COPB1, COPB2, COPE, COPG1, COPZ1, CPNE1, CPNE3,
CSNK1A1, CSNK2A2, CTNNB1, CTNND1, DCTN2, DCTN3, DGKK, DGKQ, DIAPH1, DIDO1, DNM2, DNMBP, DOCK1, DOCK5, DOCK6, DST, DUSP3, DYNC1H1, DYNC1I2, DYNC1LI2, ECSIT, EHD1, EHD4, EIF2B1, EIF2B2,
EIF2B3, EIF2B4, EIF2B5, EIF2D, ELMO3, EPB41L2, EPHA2, EPS8, EPS8L2, EPS8L3, ERGIC1, ERGIC3, ERLIN1, ERLIN2, EXOC1, EXOC2, EXOC3, EXOC4, EXOC5, EXOC6, EXOC7, EXOC8, FGD4, FLNB, FLOT1,
FNBP1L, GAA, GBF1, GDI2, GIGYF2, GLYR1, GNA11, GNAI1, GNAI2, GNAI3, GNAS, GNB1, GOLIM4, GOLPH3, GOPC, GOSR1, GOSR2, GPRC5A, GRB2, GRIPAP1, GSK3B, HCFC1, HGS, HLA-C, HOOK1,
HSPA1B, HTT, ILKAP, IPCEF1, IQGAP1, IQGAP2, IQGAP3, IST1, JAK1, KIF1A, KIF20B, KIF2A, KIF4A, KIF5B, KIFC1, KLC1, KLC2, KLC4, LAMP1, LGMN, LGR5, LIN7C, LMO7, LRCH4, LRP10,
MAD2L1, MAP2K3, MAP2K4, MAPK1, MAPK14, MAPK3, MAPK7, MAPK8, MAPK8IP3, MAPKAPK3, MAPRE1, MARK2, MCM2, MOSPD2, MTOR, MVP, MYH9, MYO7B, MYOF, NAPG, NCAPG, NIBAN2, NRAS, NRBP1, NSF,
NSMCE3, NUDC, NUP50, OSBP, OSBPL10, PDCD4, PDCD6, PDCD6IP, PDS5A, PDS5B, PGAM5, PHB1, PHB2, PIK3C2B, PIK3R1, PIN1, PITPNA, PITPNB, PKN2, PLA2G4A, PLA2G4B, PLEC, PLEK2, PLEKHA2, PLEKHA5,
PLEKHA7, PLEKHF2, PLEKHG3, PLEKHH1, PLIN3, PLS1, PPM1A, PPP1CA, PPP1CB, PPP1R7, PPP1R9B, PPP2CA, PPP4R3A, PPP5C, PRAF2, PRKAB1, PRKAG1, PRKAR2A, PRKCD, PRKDC, PSEN1, PTK2, PTP4A1, PTPN1, RAB10,
RAB11B, RAB13, RAB14, RAB17, RAB18, RAB19, RAB1A, RAB21, RAB23, RAB2A, RAB33B, RAB35, RAB3GAP1, RAB43, RAB5A, RAB5B, RAB5C, RAB6A, RAB7A, RAB8A, RAB9A, RABAC1, RABEP1, RABL3, RABL6,
RAC1, RACGAP1, RACK1, RALA, RALB, RAN, RANBP1, RANBP17, RANGAP1, RAP1A, RAP1GDS1, RAP2B, RAPGEF4, RASL11A, RBX1, RHEB, RHOA, RHOT1, RHOT2, RIF1, RIMS1, RINT1, RMND1, RPS6KA5, RRAS2,
RSF1, RSU1, RTN3, SACM1L, SAR1A, SCAMP1, SCAMP2, SCAMP3, SCARB2, SCFD1, SCFD2, SCP2, SDF4, SEC22B, SEC23A, SEC31A, SEC61A1, SEC61B, SEL1L, SEPTIN10, SEPTIN11, SEPTIN14, SEPTIN2, SEPTIN7, SEPTIN8,
SEPTIN9, SFT2D3, SGK3, SHB, SIGMAR1, SKP1, SLC25A33, SLC30A9, SMAD2, SMAD4, SMC1A, SMC2, SMC3, SMC4, SNAP23, SNF8, SNPH, SNX1, SNX12, SNX13, SNX14, SNX2, SNX3, SNX4, SNX5,
SPECC1L, SPTBN1, STAG1, STAM, STAMBPL1, STARD10, STARD5, STAT1, STAT3, STEAP3, STOML2, STX12, STX16, STX17, STX18, STX3, STX4, STX5, STXBP2, STXBP3, SWAP70, SYK, SYNE2, SYNJ2BP, TAGLN2,
TAP1, TAP2, TBC1D4, TEC, TFRC, TJP1, TJP2, TLN1, TLN2, TM9SF1, TMED10, TNFAIP8, TOM1, TP53BP2, TPX2, TRAPPC3, TRAPPC4, TRIM24, TRIM28, TRRAP, TXLNA, TXLNG, UCHL3, UHRF1, ULK3,
UNC93B1, URGCP, USE1, USH1C, USP8, USP9X, VAC14, VAMP3, VAMP7, VAMP8, VAPA, VAPB, VASP, VAV2, VIPAS39, VPS16, VPS18, VPS25, VPS26A, VPS28, VPS29, VPS33A, VPS33B, VPS35, VPS36,
VPS37B, VPS4A, VPS4B, VPS51, VTA1, VTI1A, WASF2, WASHC2A, WASL, XPO4, XPO7, XPOT, ZFPL1, ZFYVE1, ZW10, ZWILCH, ZWINT

Link: http://www.ncbi.nlm.nih.gov/gene/84443
